# THRB

Organism: Homo sapiens
Source: Harmonizome dataset Pathway Commons Protein-Protein Interactions
Set type: interacting protein
Association: protein-protein associations from low-throughput or high-throughput protein-protein interaction data
Measurement: association by data aggregation

thyroid hormone receptor, beta. The protein encoded by this gene is a nuclear hormone receptor for triiodothyronine. It is one of the several receptors for thyroid hormone, and has been shown to mediate the biological activities of thyroid hormone. Knockout studies in mice suggest that the different receptors, while having certain extent of redundancy, may mediate different functions of thyroid hormone. Mutations in this gene are known to be a cause of generalized thyroid hormone resistance (GTHR), a syndrome characterized by goiter and high levels of circulating thyroid hormone (T3-T4), with normal or slightly elevated thyroid stimulating hormone (TSH). Several alternatively spliced transcript variants encoding the same protein have been observed for this gene. [provided by RefSeq, Jul 2008] (NCBI Entrez Gene Database, 7068)

Genes (77):
- ACVR1 (activin A receptor type 1)
- ADAT3 (adenosine deaminase tRNA specific 3)
- ANP32A (acidic nuclear phosphoprotein 32 family member A)
- ATF2 (activating transcription factor 2)
- BRD8 (bromodomain containing 8)
- BTG1 (BTG anti-proliferation factor 1)
- C1D (C1D nuclear receptor corepressor)
- CAMK2B (calcium/calmodulin dependent protein kinase II beta)
- CCND1 (cyclin D1)
- CNOT1 (CCR4-NOT transcription complex subunit 1)
- COPS2 (COP9 signalosome subunit 2)
- CTCF (CCCTC-binding factor)
- EIF3I (eukaryotic translation initiation factor 3 subunit I)
- ESR1 (estrogen receptor 1)
- FOXO1 (forkhead box O1)
- GPS2 (G protein pathway suppressor 2)
- H3-3A (H3.3 histone A)
- H4C6 (H4 clustered histone 6)
- HDAC1 (histone deacetylase 1)
- HDAC2 (histone deacetylase 2)
- HDAC3 (histone deacetylase 3)
- HMGN3 (high mobility group nucleosomal binding domain 3)
- HSPA4 (heat shock protein family A (Hsp70) member 4)
- JMJD1C (jumonji domain containing 1C)
- LIG3 (DNA ligase 3)
- LRIF1 (ligand dependent nuclear receptor interacting factor 1)
- MAPK1 (mitogen-activated protein kinase 1)
- MAPK3 (mitogen-activated protein kinase 3)
- MECR (mitochondrial trans-2-enoyl-CoA reductase)
- MED1 (mediator complex subunit 1)
- MED21 (mediator complex subunit 21)
- MED25 (mediator complex subunit 25)
- MMS19 (MMS19 cytosolic iron-sulfur assembly component)
- MPG (N-methylpurine DNA glycosylase)
- NCOA1 (nuclear receptor coactivator 1)
- NCOA2 (nuclear receptor coactivator 2)
- NCOA3 (nuclear receptor coactivator 3)
- NCOA6 (nuclear receptor coactivator 6)
- NCOR1 (nuclear receptor corepressor 1)
- NCOR2 (nuclear receptor corepressor 2)
- NR2F6 (nuclear receptor subfamily 2 group F member 6)
- NRBF2 (nuclear receptor binding factor 2)
- NRIP1 (nuclear receptor interacting protein 1)
- NSD1 (nuclear receptor binding SET domain protein 1)
- PARP1 (poly(ADP-ribose) polymerase 1)
- PPARGC1A (PPARG coactivator 1 alpha)
- PPARGC1B (PPARG coactivator 1 beta)
- PRKDC (protein kinase, DNA-activated, catalytic subunit)
- PRMT1 (protein arginine methyltransferase 1)
- PRMT2 (protein arginine methyltransferase 2)
- PSMC3IP (PSMC3 interacting protein)
- PSMC5 (proteasome 26S subunit, ATPase 5)
- RANBP9 (RAN binding protein 9)
- RARA (retinoic acid receptor alpha)
- ROBO4 (roundabout guidance receptor 4)
- RXRA (retinoid X receptor alpha)
- RXRB (retinoid X receptor beta)
- RXRG (retinoid X receptor gamma)
- SIN3A (SIN3 transcription regulator family member A)
- SMARCA4 (SWI/SNF related BAF chromatin remodeling complex subunit ATPase 4)
- SMARCA5 (SNF2 related chromatin remodeling ATPase 5)
- SMC1A (structural maintenance of chromosomes 1A)
- SRC (SRC proto-oncogene, non-receptor tyrosine kinase)
- SUMO1 (small ubiquitin like modifier 1)
- SUMO2 (small ubiquitin like modifier 2)
- TBL1X (transducin beta like 1 X-linked)
- TBL1XR1 (TBL1X/Y related 1)
- TP53 (tumor protein p53)
- TRIP10 (thyroid hormone receptor interactor 10)
- TRIP12 (thyroid hormone receptor interactor 12)
- TRIP13 (thyroid hormone receptor interactor 13)
- TRIP4 (thyroid hormone receptor interactor 4)
- TRIP6 (thyroid hormone receptor interactor 6)
- TSG101 (tumor susceptibility 101)
- XRCC5 (X-ray repair cross complementing 5)
- XRCC6 (X-ray repair cross complementing 6)
- ZNHIT3 (zinc finger HIT-type containing 3)

Link: http://www.ncbi.nlm.nih.gov/gene/7068
